Gene list: Myelofibrosis
Species: Homo sapiens
Database: Harmonizome dataset DISEASES Text-mining Gene-Disease Association Evidence Scores 2025
Description: A myeloma that is located_in the bone marrow which results_in bone marrow being replaced by fibrous (scar) tissue. (Human Disease Ontology, DOID_4971)
Set type: disease
Association: gene-disease associations from automated text-mining of biomedical literature
Measurement: association by text-mining

Genes (719):
JAK2 CALR JAK1 MPL ASXL1 ABL1 SRSF2 THPO TET2 BCR CD34 U2AF1 JAK3 EPO FLT3 TYK2 STAT5B SH2B3 EZH2 STAT5A DNMT3A GATA1 RUNX1 IDH1 CSF3R
IFNA1 KIT STAT3 IDH2 EPOR IFNA2 SETBP1 IL6 IL3 NBEAL2 TGFB1 CSF3 MPIG6B ITGA2B ITGB3 IFNA17 IFNA14 IFNA16 IFNA10 IFNA7 IFNA8 IFNA6 IFNA21 IFNA5 IFNA13
IFNA4 ZRSR2 PSMA7 TP53 ETV6 PDGFRA NRAS CD33 CSF2 PTPRC STAT1 NPM1 MATK PDGFRB IFNG GP1BA CD38 FEN1 TNF KITLG ACVR1 FIP1L1 AKT1 IL1B BCL2L1
MPO PIK3CD PF4 CD19 SRC CXCL12 CD8A CD4 PIK3CG GATA2 PTPN11 PIK3CA PIK3CB ANPEP IL2 CEBPA LCK IL7 BCL2 HAMP FGFR1 MTOR IL15 VWF IKZF1
CRP IL3RA IL1A STAG2 CXCR4 SETD2 VPS45 KRAS CXCL8 BTK IL10 SELP GLI1 NFE2 STUB1 FN1 IL11 APCS ITGAM MLLT3 IRAK1 MYC CD7 SLAMF1 TFRC
NCAM1 BRD4 GYPA IL4 WT1 FGF2 ZNF77 AAK1 GFI1B CD5 FCGR3B CISH FCGR3A SOCS3 RARA ETNK1 IL2RA MECOM SOCS1 IL17A KDM1A MCL1 PTH NFKB1 CD177
CCL3 ALB STAT2 LOXL2 FUT4 RUNX1T1 HDAC9 TERT CXCL10 SYK KMT2A H3C13 H3C12 H3-3B H3-4 H3-5 CUX1 PHF6 LYN AURKA CD274 FLT3LG STAT6 IL13 EGFR
CD48 BRAF IL9 SUZ12 MDM2 PPBP CCL2 F2 SLC22A12 LOX F3 MYB CSF1R MME CYP3A4 SPN CHP1 CD2 MAPRE2 IL5 BCORL1 MAPK3 HSP90AB1 CD68 CCND1
HSP90AA1 EVPL CCL4 LOC102723407 CRLF2 CBL LEPR THY1 RDX EGF VAV1 GPT PIK3C3 IL6R SSBP2 HOXA9 PRMT5 PF4V1 NES OSM NUP98 MSN GAK JARID2 IFNB1
MX1 CTNNB1 SLCO2A1 ANKRD26 GOLGA4 ALK ITGAX BRD2 CCL5 VCAM1 ENG CSF1 IL7R SDC1 BCL2L2 PAX5 ANXA5 GAPDH BRDT IL2RG SF3B1 FGF4 SPI1 CD22 NF1
MYH11 CXCL9 TNFRSF11B RPS14 IL18 B2M HIF1A FCGR1A PECAM1 GSKIP NTRK1 VPS33B PXDNL NOTCH1 PXDN EZR STAT4 BRD3 CD44 FGF3 IFNAR1 FGF6 FGF22 KLF1 HMGA2
CDKN2A FGF7 VIPAS39 FGF16 FGF5 FGF17 FGF20 FGF9 FGF18 PCM1 SMAD2 TNFRSF8 DNMT1 FGF8 FGF10 DDX41 HLA-A HPGD EPB41 DIABLO FOXP3 GP6 CTLA4 PPM1D IL22
PIGA SPP1 COL1A1 ZFPM1 MYD88 PARP1 BCL2L11 CD79A MLLT10 ACTB KDR BCL6 MMP9 ATM SOCS2 KDM6A MRTFA ERBB2 CD1C JUN CHIC2 CASP3 CXCL1 TIMP1 CBFB
ACP5 MAP2K1 DNTT RUNX2 TLR4 PIM1 PTEN CD47 TAL1 IRAK4 FER CDK4 TGFBR1 RET PDGFA EED CDC42 MEIS1 LMO2 PIM2 CD59 SLAMF7 IFNAR2 ZMYM2 ADAMTS13
TNFSF11 CBFA2T3 SMAD3 DOT1L CRBN CD1A CD52 ANGPT1 LIF NUP214 IL1R1 THBS1 CD1E HP TGFB3 CD28 TEK SMC3 GP9 TET1 AGO2 CD1B IRF9 IGF1 EP300
BIRC5 KDM4C CD1D IFNGR2 AFF1 CDK6 NLRP3 CCR2 CD36 ASXL2 CXCR1 LCN2 CD27 CD163 ACE2 BAX SP7 PLEK ACE SIRPA SCARB2 AURKB BMP4 ITGAV CXCR2
IL31 HGF CD86 PIAS3 THBD FASLG TSLP FGR CD40LG PLEK2 SERPINE1 FLT1 CLEC1B SMO JAG1 RAD21 SCARB1 MYOM2 RBM15 XIAP ITGA2 ICAM1 ELN ITK TGFB2
RHOA NT5E GNAS PROM1 CD80 HDAC6 HBS1L CDKN1A KLRK1 CEACAM8 PTCH1 LEP PDCD1 BGLAP CD55 POSTN ZAP70 TNFRSF1A SOCS4 QRSL1 CHEK2 CD9 HEXIM1 IFI27 SHH
ABL2 ELANE NGFR CXCR3 PPIG CDK9 LOXL1 HAVCR2 SMAD4 TET3 SELPLG PRF1 DEK CREBBP RELA LOXL3 GP1BB CASP1 BMI1 IL4R KDM5A COMMD3-BMI1 TBK1 MMP2 MYH9
ATG2B IFNGR1 EIF4EBP1 RPS6KB1 IRF1 CCR5 BMP7 EPB42 PKM ACVR2A ALAS2 SEC31A IDO1 GLIS2 BRCA1 BMP6 TGFBR2 ESR1 CDH1 IRF3 AGT CDH5 HRAS PRL IRF4
SELE SMC1A FKBP4 MCAM XPO1 PDGFB PIM3 SELL EBF1 ASPG IGF1R GZMB FCGR2A FGF23 CCL11 IL6ST SOX2 HDAC1 COL3A1 HCK GFI1 CCN2 PCGF1 NFKBIA GSK3B
DNMT3B IRF7 AXL ITGAE CDKN2B TUBB ABCB7 PTS AR PDCD1LG2 MLLT1 B3GAT1 BMP1 MAF EGR1 SOCS7 BMP2 GDF11 CHEK1 CYP2C9 MPP3 RBBP6 CD40 PRPF8 LOXL4
SOCS6 FYN KLF4 CDK2 GRB2 INSL6 AIM2 CDK1 GAB2 SBDS BCL2A1 PTPN6 RAF1 CTF1 CRKL IKBKE TBX21 PBX1 INSL4 DEFA4 TLR3 SOST PTPN2 GLI2 CYCS
IL19 FOS SHC1 PLG IL33 DKK1 TMPRSS2 PLK1 MET HSPA4 INS STIM1 CD63 LUC7L2 CASP8 ISG15 KMT2C IL1RAP CALM3 COL1A2 FOXO3 CSNK1A1 RAG2 PMAIP1 SF3A1
FGF13 F7 TCF3 NTRK3 F8 TRAF6 FGFR3 CR2 ARG1 TLR7 OSMR MDM4 NSD1 HOXB4 KAT6A CTSG POU5F1 ROS1 DPP4 IKZF3 USB1 PI3 IKZF5 MPND PPARG
CALML3 CHI3L1 PTX3 CALML6 TLR9 CALML4 NAAA PTPN1 CALML5 CSK PRTN3 KMT2D EPAS1 LIFR NOTCH2 BIRC2 FMC1-LUC7L2 F2R GPT2 TCIRG1 CLEC12A CCND2 SPARC ITGB2 EIF2AK3
CD69 CXCL5 BPGM FKBP5 CD164 SMARCD2 EGLN1 H2AC20 IRF8 H2AC18 PCGF2 FAS PROCR U2AF2 KLRC1 CXCL2 RARG HDAC11 SAA2 CD24 UBA1 CEP70 DIAPH1 KDM2B ABCG2
CD79B ERVW-1 PDIA3 GATA3 PTK2 ATRX H4C6 DLL4 MAPK1 CASP9 TNFAIP3 PRDM1 HJV DICER1 CBX5 H4C7 ITGB1 SAA1 EDN1 FCGR2B FLT4 ACVR2B PRPF40B NOG REL
SMAD7 PLCG2 TNFSF10 IL10RA IL13RA1 TLR2 PRKDC CCR7 ERV3-1 TNFSF13B MAPK14 KAT2B SIGLEC1 NANOG IKBKB BRCA2 LYST DUSP3 IL12RB1
